mitochondrial prohibitin complex
Dictyostelium discoideum, Gene Ontology annotations

A complex composed of two proteins, prohibitin 1 and prohibitin 2 (PHB1/PHB-1 and PHB2/PHB-2) that is highly conserved amongst eukaryotes and associated with the inner mitochondrial membrane. The mitochondrial prohibitin complex is a macromolecular supercomplex composed of repeating heterodimeric subunits of PHB1 and PHB2. The mitochondrial prohibitin complex plays a role in a number of biological processes, including mitochondrial biogenesis and function, development, replicative senescence, and cell death.

Identifier: GO:0035632
Synonyms: mitochondrial inner membrane prohibitin complex
Parent terms: is a inner mitochondrial membrane protein complex
Aspect: cellular component
Evidence codes: ISS sequence or structural similarity

Genes annotated directly (1):
- phbB (hypothetical protein): part of, ISS
